3'-5' RNA helicase activity
Candida albicans SC5314, Gene Ontology annotations

Unwinding of an RNA helix in the 3' to 5' direction, driven by ATP hydrolysis.

Identifier: GO:0034458
Synonyms: 3' to 5' RNA helicase activity; ATP-dependent 3' to 5' RNA helicase activity; ATP-dependent 3'-5' RNA helicase activity
Parent terms: is a RNA helicase activity
Aspect: molecular function
Evidence codes: IBA biological aspect of ancestor

Genes annotated directly (1):
- CAALFM_CR02590CA (DEAH-box RNA helicase): enables, IBA
